TINOSTAMUSTINE
Homo sapiens, Probes & Drugs

Targets (7):
- HDAC1 (histone deacetylase 1): biochemical pActivity 7.88
- HDAC3 (histone deacetylase 3): biochemical pActivity 7.6
- HDAC8 (histone deacetylase 8): biochemical pActivity 8.22
- HDAC6 (histone deacetylase 6): biochemical pActivity 7.14
- HDAC5 (histone deacetylase 5): biochemical pActivity 6.97
- HDAC2 (histone deacetylase 2): biochemical pActivity 8.22
- HDAC4 (histone deacetylase 4): biochemical pActivity 8.19
